mmu-miR-186-5p
Mus musculus, DIANA-TarBase v9

Targets supported by HITS-CLIP (938):
Mtmr9, Pik3ca, Casd1, Gm28035, Fxn, Ric1, Tardbp, Pcnx1, Mitf, Gimap8, Garre1, Setd5, Ap1g1, Mia3, Secisbp2l, Ywhab, Chd6, Abhd17c, Zfyve16, Nek7, Utp20, Cxcl1, Ankrd12, Asxl1, Zfp292,
Lnpep, Flcn, Copb1, Dhx40, Rabgap1, Kdm4c, Septin7, Herpud2, Csnk1g3, Zfp710, Itk, Ube2h, Stag2, Psmc6, Cps1, Bclaf1, Lipc, Btnl9, Hivep3, Adam17, Tmem131l, Mphosph8, Atl2, Tgfbrap1, Nfe2l1,
Ttn, Rlim, Cenpl, Dnajb14, Mesd, Alcam, Pde3b, Nsd2, Rbm25, Lrrc58, Selenot, Ccrl2, Arid2, Tax1bp1, Etv3, Pum2, Dipk1a, Btf3, Fam91a1, E2f4, Slc35a1, Ndufaf5, Galnt7, Cdkn1b, Srpk1,
Akr1c19, Pex13, Mob4, Tet3, Rlig1, Ctdspl2, Igf2r, Syncrip, Lats2, Gramd2b, Asxl2, Tor1aip2, Wdr1, N4bp2l1, Usp22, Zfp46, Cotl1, Senp1, Ptpn22, Cltc, Prdx5, Rnft1, Ccdc47, Zyg11b, Sesn1,
Ppm1d, Ctla4, Ypel5, Mxi1, Sox4, Apc, Coxfa4l3, Rtn4, Hnrnpu, Prune2, Rnf38, G6pc1, Msantd4, Spopl, Tbpl1, Lrrc69, Os9, Eif4e, Abcb11, Il13ra1, Fbxo8, Depdc7, Fam241a, Lcorl, Usp4,
Smurf2, Riok3, Eif3b, Galnt1, Suco, Fcho1, Tgfbr3, Ppp1r12a, Crebrf, Mindy2, Ttpal, Psmd1, Slc19a2, Trp53inp1, Hipk1, Nans, Kat6a, Rnf149, Mul1, Tiparp, Zfp646, Rap1b, Psrc1, Ccnt2, G2e3,
Trim23, Glce, Agxt2, Dgat2, Sec14l2, Zfp644, Msn, 1110004F10Rik, Usp34, Ywhae, Fxr1, Cbll1, Kmo, Rab2a, Cox11, Rffl, Galm, BC005537, Fkbp9, Dennd4b, Ret, Pdha1, Skic8, Prps1l3, Ahr,
Fancb, Tmem65, Hprt1, Rdh7, Tacc3, Srpk2, Akap11, Bub1b, Nek9, Hectd2, Gls, Trp53inp2, Fmr1, Vps13d, mt-Co1, Trp53bp1, Eif4g1, Lamtor3, Kdm7a, Cd47, Fndc3b, Itgav, Gosr2, Kcmf1, Baz1b,
Klf9, P4hb, Golm1, Ccne2, Snrpe, Cldnd1, Mphosph10, Thoc2, Cp, Hnrnpl, Dyrk1a, Desi2, Cdk6, Hnrnph1, Eif2ak1, Zdhhc6, Kdelr1, Dgka, Eif1b, Sec16a, Taf5, Ltn1, Gmeb2, Slco4a1, Osbpl8,
Fam120a, Insr, Crim1, Ogdh, Apaf1, Kdelr2, Crem, Sec31a, Rcor1, Prdx1, Bin2, Lmbrd2, L3mbtl3, Tpr, Lilrb4b, Rasd1, Pzp2, 0610030E20Rik, Gng12, Pcbp2, Rps27l, Cst3, Kdm6a, Aldh9a1, Gabpa,
Osbpl9, Dock11, Katna1, Rragd, Ect2, Stx7, Vapa, Atm, Gbp7, Utp11, Hnrnpa1, Rnf213, Wrn, Rbm12, Tgfbr2, Khdrbs1, Abhd17b, Ube2m, Slc6a6, Samtor, Supt16, Slc26a1, Brwd3, Ptprc, Rock2,
Cyld, Plekha1, Tshz1, Usp7, Rmnd5a, Map3k1, Rps4x, Wwp1, G3bp2, Hipk3, Tmem161b, Eif4e3, Icmt, Rab1b, Msh6, G6pdx, Lats1, Slk, Wasf2, Hsp90b1, Psme4, C2cd5, Pals2, Wasl, Trnt1,
Pnisr, Ppm1g, Vcp, Ints7, Dot1l, Stk4, Ndufs4, Zbtb33, Slc2a1, Tbl1xr1, Snx27, Ets1, Spcs2, Itih2, Bcar3, Rsrc1, Ptpa, St8sia4, Mettl5, Cd27, Ccng1, Slmap, Ralbp1, Zfp407, Haus3,
Fzd7, Cpped1, Bmp1, Glg1, Sdc4, Rab18, Anapc4, Atxn7l1, Ago2, Mat2a, Slc25a16, Lin54, Dmxl1, Actn1, Chd9, Irf5, Bend4, Xiap, Pcm1, Ppm1h, Cped1, Tmem50b, Nup153, Ikzf1, Tnpo1,
Phf8, Sc5d, Slc25a13, Tmod1, Mgat1, Dnajb12, Eng, Bcl11b, Kars1, Foxn3, Rgp1, Lin9, Gpr180, Gfra1, Usp9x, Vps9d1, Fbxo30, Yju2b, Mllt6, Ypel2, Pdcd11, Ube2g1, Ftsj3, Tceal9, Vps35l,
Tmem170b, Ndufb2, Cert1, Irf2bp2, Arih1, Ensa, Grsf1, Pex5, Selenow, S100a4, Tcp1, Atp6v0d1, Map4k3, Gpatch8, Elmo1, Eea1, Wiz, Ppp2ca, Qser1, Sppl2a, Arnt, Nudcd1, Phyhd1, Snx2, Top2a,
Bmpr2, Capn7, Gm20683, Mex3c, Fryl, Rnf181, Lmod2, Med6, Snrnp200, Serinc1, Cnbp, Erbin, Rap2a, Rnf115, Bmp2k, Lig3, Nrip1, Man2a1, Ing3, Slc39a10, Snx3, Ndfip2, Tram1, Exosc8, Fastkd1,
Pim3, Mat2b, Ganab, Ppif, Helz, Ino80d, Aff1, Ube2k, Efr3a, Proser2, Top2b, Snx32, Polr3e, Atp2b1, Cnot8, Atf2, Ddx3x, Bop1, Dicer1, Tent5c, Ccser2, Pcnx3, Strn, Trib2, Adam9,
Mosmo, G3bp1, Pgm1, Mettl9, Zkscan1, Bach2, Bltp3b, Mtdh, Atp11b, Gsr, Dsp, Pbk, Pls3, Col1a2, Utrn, Virma, Prkce, Ibtk, Amfr, Eif4g2, Sun2, Hnrnpul1, C1galt1, Podxl, Kifbp,
N4bp1, Luc7l2, Sri, Dnajc13, Pura, Sp1, Ap2b1, Foxn2, Tbcel, Ankhd1, Bltp1, Cpeb2, Mapk6, Zeb2, Bicd2, Fez2, Gnaq, Glipr2, Pam, Stat5a, Far1, Masp1, Cblb, Spast, Wdr26,
Eif2s2, Copg1, Sh3rf1, Pdpk1, Foxo3, Lrig2, Nedd4, Mbnl2, Azin1, Acsl1, Dysf, Fam43a, Yy1, Pou2f2, Baz2a, Ckap5, Stk17b, Zfp54, Slc35g1, Sp4, Nf2, Tspan4, Kdm5b, Sepsecs, Nmt2,
Stk26, Ldb1, Arih2, Wnk1, Nkrf, Aco1, Exoc5, Tmem131, Ndufa6, Cxcr4, Rsbn1, Pdlim5, Mst1, Cd53, Acsl4, Usf3, Fubp1, Mybphl, Fpgt, Capza2, D630039A03Rik, Ric8b, Niban1, Smad7, Eef1b2,
1700123O20Rik, Klhl20, Fancd2, Sub1, Dennd5a, Acadl, Ppp6c, Vcl, Hnrnpab, Canx, Dis3, Wdfy3, Cars1, Ckap4, Vps35, Micos13, Ubr3, Arhgap5, Sos2, Ddx3y, Blm, Stim1, S100pbp, Hycc2, Rdx,
Yrdc, Erbb3, Washc4, Maml2, Ddx6, Fbxw7, Cisd2, Mtf2, Rnf130, Tollip, Zfr, Idnk, Picalm, Nol11, Cep55, Mtch2, Prkacb, Ythdf3, Igf1r, Hnrnpr, Nup98, Ncor1, Ric8a, Nptn, Dcp1a,
Aftph, Cnep1r1, Cpne3, Irf1, Bnip3l, Thoc1, Zhx1, Asb7, Gmfb, Cpsf6, Cd81, Csde1, Setd3, Zfp687, Rab11a, Srcap, Srsf6, Pes1, Ctnnb1, Gatad2b, Hlf, Zfp36l2, Soat1, Hsdl2, Gcnt2,
Eed, Ncoa3, Aebp2, Ank, Dennd2d, Orc4, Mbnl1, Nudt3, Tspo, Rgs1, Yeats2, Tcf4, Enc1, Acbd5, Klhl15, Tpm4, Rps6ka3, Lta, Ankrd17, Itga5, Msi2, Jazf1, Hyou1, Sacm1l, Ar,
Slc25a20, Arhgap11a, Fnip2, Myo1c, Gtpbp2, Ranbp2, Rsf1, Stc1, Zfx, Il2ra, Pgrmc2, Csf1r, Rab3gap2, Pde4d, Pptc7, Ubap2, Kcna3, Cyp26a1, Arv1, Smc5, Mterf3, Apob, Mef2a, Ifrd1, Opa1,
E2f5, Birc6, Pik3r3, Dcun1d3, Brd7, Phf6, Hnrnpa2b1, Fnip1, Fga, Fndc3a, Gzf1, Rhobtb3, Snx13, Slc35b3, Ghitm, Pafah1b1, Mga, Pik3c2a, Cdk16, Rnf34, Acin1, Relch, Tmbim6, Klhl5, Nrbp1,
Tnks, Cd82, Tbc1d4, Mcfd2, Ankrd44, Emp3, Sec23ip, Kdm3b, Wdr82, Cap1, Anxa7, Tmem164, Nup107, Rnf2, Cnot1, Ssr4, Eps15, Rprd2, Pdlim1, Kcnd2, Jarid2, Lrp6, Rasgef1b, Slc25a26, Rest,
Lsm14a, Nfrkb, Rbbp6, Hs3st3b1, Herc1, Pml, N4bp2l2, Rrm1, Itm2a, Dhx9, Nup93, Dnaja2, Ccr5, Akap13, Creb1, Bak1, Gclm, Ice1, B3gnt2, Edem1, Ldlrap1, Mylk, Brwd1, Tmf1, Wdr7,
Ubn1, Snx17, Serbp1, Rad23b, Erlin1, Tnrc6b, Avl9, Psma6, Oxsr1, Dock10, Akt3, Lrba, Gbp2, Nsd3, Mbtd1, Nsd1, Slc10a1, Trip12, Katnbl1, Palld, Acaca, Ssr3, Pitpnm2, Sertad2, Kat2b,
Dek, Fbxo33, Ide, Tial1, Hook3, Mapk8, Ube3a, Uba1, Arl15, Akr1c14, Hectd1, Adi1, Tmem45a, Mllt10, Hycc1, Ccdc127, Sgk1, Rock1, Rhot2, Eif4a3, Prdm1, Dnmt3a, Kmt2e, Chsy1, Hba-a1,
Lpl, Foxa1, Pdzd8, Tmem37, Topbp1, Gabarap, Rev3l, Rnf4, Dync1i2, Eno1, Sf3b2, Tm9sf2, Hbp1, Mfsd6, Pcdh7, Sec14l1, Dvl3, Atad2, Frmd4b, Ppp1cb, Fam111a, Crebbp, Macf1, Ankrd52, Tmem260,
Zmym4, Plxnd1, Nt5e, Aspscr1, Elk3, Serpine1, Nufip2, Bcl2l12, Hcfc2, Clcn3, Atp1a1, Poldip2, Stx12, Sos1, B230219D22Rik, Bcar1, Kank3, Usp31, Nrde2, Dennd10, Myof, Ahnak, Cep250, Dock8, Srrm2,
Peak1, Brd2, Heatr3, Ppp1ca, Chd1, Stau1, H1f4, Nck1, Mboat2, Ttc17, Mknk2, Eprs1, Zfp263, Xpo6, Lysmd3, Oga, Ugp2, Clpb, Armc8, Pde6d, Arpc2, Cdc50a, Dennd11, Calu, Smarcad1,
Dgat1, Rab11fip2, Wdr81, Manf, Prps2, Jak2, Abhd4, Nr4a2, Ccng2, Chd7, mt-Nd1, Cdc42, Adk, Lmf1, Vill, Kntc1, Arsb, Phf21a, Hells, Slc4a7, Ube4b, Il21, Hdac3, Mtbp, Strn3,
Jup, Rc3h2, Tox4, Inf2, Macroh2a1, Ankib1, Tnpo3, Slc25a1, Ak3, Laptm4a, Socs4, Kcnk10, Rora, Elp2, Csnk1a1, Sh3kbp1, Stt3a, Suz12, Aspm, Traf4, Inpp4a, Ctsl, Cept1, Gda, Trim33,
Serinc3, Kif20b, Bcor, Uqcrfs1, Mydgf, Rrn3, Smarcd2, Snx18, Grn, Necap1, Man1a2, Tmprss6, Tars1

Targets supported by HITS-CLIP, qCLASH (4):
Med1, Mib1, Top1, Urb1

Targets supported by qCLASH (14):
Cct2, Cep290, Commd9, Git2, Hnrnpa3, Mtpn, Noc3l, Ntn3, Pck2, Rps17, Tmem245, Trpm7, Zc3h14, Zc3h15
